microRNA set: Atrx
Species: Mus musculus
Database: miEAA, TransmiR Transcription factors precursor

microRNAs (17):
- mmu-mir-5118
- mmu-mir-6236
- mmu-mir-301a
- mmu-mir-2136
- mmu-mir-3062
- mmu-mir-101c
- mmu-mir-8115
- mmu-mir-7661
- mmu-mir-6393
- mmu-mir-6350
- mmu-mir-7044
- mmu-mir-7045
- mmu-mir-7658
- mmu-mir-6546
- mmu-mir-155
- mmu-mir-5620
- mmu-mir-7004
